decreased chromatin binding at promoter element during glucose starvation
Schizosaccharomyces pombe, PomBase single-locus phenotype annotations

A molecular function phenotype in which occurrence of chromatin binding by a gene product (usually a protein) at one or more specific promoter element(s) is decreased when the cell is subject to glucose starvation.

Identifier: FYPO:0006755
Synonyms: decreased chromatin binding at promoter element during glucose depletion; reduced chromatin binding at promoter element during glucose starvation
Parent terms: is a decreased chromatin binding

Genes whose perturbation gives this phenotype (2):
- php5 (CCAAT-binding factor complex histone fold subunit Php5): php5delta (deletion, Chromatin immunoprecipitation experiment) PMID:28934464
- rst2 (DNA-binding transcription factor, glucose starvation sensing, Rst2): rst2delta (deletion, Chromatin immunoprecipitation experiment) PMID:28934464
